# corest

Organism: Homo sapiens
Source: Harmonizome dataset GeneRIF Biological Term Annotations
Set type: biological term
Association: gene-biological term associations from literature-supported statements describing functions of genes
Measurement: association by literature curation

Genes (8):
- MECP2 (methyl-CpG binding protein 2)
- RCOR1 (REST corepressor 1)
- HSF1 (heat shock transcription factor 1)
- REST (RE1 silencing transcription factor)
- CDKN2B (cyclin dependent kinase inhibitor 2B)
- SUB1 (SUB1 regulator of transcription)
- SNAI1 (snail family transcriptional repressor 1)
- KDM1A (lysine demethylase 1A)
